Organism: Homo sapiens
Source: MSigDB C2, Enrichment Map gene sets

Genes (11):
EDN1, HIF1A, JUN, ASPH, EPO, LDHA, CREB1, VEGFA, VHL, COPS5, EP300

Pathway: BIOCARTA_HIF_PATHWAY
